Gene set: dram1
Species: Homo sapiens
Database: Harmonizome dataset GeneRIF Biological Term Annotations
Description: DNA-damage regulated autophagy modulator 1. This gene is regulated as part of the p53 tumor suppressor pathway. The gene encodes a lysosomal membrane protein that is required for the induction of autophagy by the pathway. Decreased transcriptional expression of this gene is associated with various tumors. This gene has a pseudogene on chromosome 4. [provided by RefSeq, Jul 2008] (NCBI Entrez Gene Database, 55332)
Set type: biological term
Association: gene-biological term associations from literature-supported statements describing functions of genes
Measurement: association by literature curation

Genes (4):
- BECN1 (beclin 1)
- DRAM1 (DNA damage regulated autophagy modulator 1)
- SQSTM1 (sequestosome 1)
- TP73 (tumor protein p73)
